Organism: Drosophila melanogaster
Source: FlyEnrichr library GO Cellular Component 2018
Set type: genes annotated to a Gene Ontology cellular component

Genes (47):
obe, CG2021, SNRPG, SmD2, SmF, snRNP-U1-70K, Phf5a, Sf3b6, SmD1, Prp40, CG7564, barc, snRNP-U1-C, snf, CG6610, Prp31, CG4291, SmE, Brr2, noi, U2A, sm, LSm7, CG10418, CG3198,
CG17768, Prp18, Sf3b2, Sf3b1, holn1, Prp8, CG7810, CG10466, Sf3a2, Rox8, SmB, Spx, SmD3, Dim1, Sf3b5, LSm3, Sf3a1, CG44249, Prp39, CG4849, Sf3b3, CG9344

Gene list: spliceosomal snRNP complex (GO:0097525)
